Organism: Drosophila melanogaster
Source: TFLink, small-scale evidence

Targets (7):
- brk (brinker): electrophoretic mobility shift assay [REDfly]; chromatin immunoprecipitation assay,electrophoretic mobility shift assay [GTRD,REDfly]; PMID 24909324, 20965965, 22028675, 27924024; electrophoretic mobility shift assay [REDfly]; chromatin immunoprecipitation assay,electrophoretic mobility shift assay [GTRD,REDfly]; PMID 24909324, 20965965, 22028675, 27924024
- eve (even skipped): electrophoretic mobility shift assay [REDfly]; chromatin immunoprecipitation assay,electrophoretic mobility shift assay [GTRD,REDfly]; PMID 20965965, 21865322, 27924024
- nullo (nullo): chromatin immunoprecipitation assay,electrophoretic mobility shift assay [GTRD,REDfly]; electrophoretic mobility shift assay [REDfly]; PMID 20965965, 27924024, 22028675
- sc (scute): chromatin immunoprecipitation assay,electrophoretic mobility shift assay [GTRD,REDfly]; electrophoretic mobility shift assay [REDfly]; PMID 20965965, 30797686, 27924024
- Sema1b (Semaphorin 1b): electrophoretic mobility shift assay [REDfly]; chromatin immunoprecipitation assay,electrophoretic mobility shift assay [GTRD,REDfly]; PMID 20965965, 22028675, 27924024; chromatin immunoprecipitation assay,electrophoretic mobility shift assay [GTRD,REDfly]; electrophoretic mobility shift assay [REDfly]; PMID 20965965, 27924024, 22028675
- sog (short gastrulation): electrophoretic mobility shift assay [REDfly]; PMID 24909324, 20965965
- zen (zerknullt): chromatin immunoprecipitation assay,electrophoretic mobility shift assay [GTRD,REDfly]; electrophoretic mobility shift assay [REDfly]; PMID 20965965, 27924024, 22028675, 18931655

Transcription factor: zld (zelda)
